Organism: Xenopus laevis
Source: Alliance of Genome Resources disease annotations
Evidence codes: IEA electronic annotation

Associated genes (1):
- cblif.L (cobalamin binding intrinsic factor L homeolog): implicated via orthology, IEA based on CBLIF (Hsa)

Disease: pernicious anemia
A nutritional deficiency disease that is characterized by a decrease in red blood cells due to malabsorption of vitamin B12, has symptom fatigue, pallor, shortness of breath, glossitis, ataxia, and/or paresthesia, has material basis in atrophic gastritis, autoimmune disorder affecting the production or function of intrinsic factor, and/or genetic factors.
Identifier: DOID:13381
Synonyms: Addison's anaemia; Addison's anemia; Addison anemia; Addisons anemia; Biermer's anaemia; Biermer's anemia
Parent terms: is a vitamin B12 deficiency; is a megaloblastic anemia
Child terms with annotated genes: congenital intrinsic factor deficiency (1)
